Organism: Homo sapiens
Source: Gene Ontology annotations
Aspect: biological process
Evidence codes: IBA biological aspect of ancestor; IEA electronic annotation; IMP mutant phenotype

Genes annotated directly (5):
- FERMT2 (FERM domain containing kindlin 2): involved in, IMP PMID:28799653; IEA
- TJP1 (tight junction protein 1): involved in, IMP (occurs in microvascular endothelial cell) PMID:25753039
- INAVA (innate immunity activator): involved in, IMP PMID:29420262; IBA; IEA
- AFDN: involved in, IBA
- MTSS1 (MTSS I-BAR domain containing 1): involved in, IBA

Further genes annotated to more specific terms (3):
CAMSAP3, KIFC3, PLEKHA7

GO term: adherens junction maintenance
The maintenance of an adherens junction. An adherens junction is a cell-cell junction composed of the epithelial cadherin-catenin complex at which the cytoplasmic face of the plasma membrane is attached to actin filaments.
Identifier: GO:0034334
Parent terms: is a adherens junction organization; is a cell-cell junction maintenance
Child terms with annotated genes: zonula adherens maintenance (3)
